GO term: neutral L-amino acid transmembrane transporter activity
Species: Xenopus laevis
Database: Gene Ontology annotations
Description: Enables the transfer of neutral L-amino acids from one side of a membrane to the other. Neutral amino acids have side chains with no charge at pH 7.3.
Identifier: GO:0015175
Synonyms: neutral amino acid transmembrane transporter activity
Parent terms: is a amino acid transmembrane transporter activity
Child terms with annotated genes: neutral L-amino acid:sodium symporter activity (3); L-asparagine transmembrane transporter activity (1); L-glutamine transmembrane transporter activity (1); glycine transmembrane transporter activity (3); alanine transmembrane transporter activity (1)
Aspect: molecular function
Evidence codes: IEA electronic annotation

Genes annotated directly (1):
- slc1a4.L (solute carrier family 1 (glutamate/neutral amino acid transporter), member 4 L homeolog): enables, IEA

Further genes annotated to more specific terms (4):
slc6a9.L, slc38a7.L, slc32a1.S, slc6a5.S
